sclerosus
Homo sapiens, Harmonizome dataset GeneRIF Biological Term Annotations

Set type: biological term
Association: gene-biological term associations from literature-supported statements describing functions of genes
Measurement: association by literature curation

Genes (9):
TRPM8, KRAS, TP53, BIRC5, HMBS, DAPK1, CDKN2A, MIR155, DCN
